ASRGL1 (Homo sapiens): relations recorded in curated interaction databases

ASRGL1 interacts with ERBB2 (IntAct/BioGRID) [PMID 31980649]; GSK3B (IntAct/BioGRID) [PMID 21900206]; MAP2K5 (IntAct/BioGRID) [PMID 21900206]; MAPK8IP2 (IntAct/BioGRID) [PMID 21900206]; MDM4 (IntAct/BioGRID) [PMID 28514442, 33961781]; NMI (IntAct/BioGRID) [PMID 26186194, 28514442, 33961781]; PARP1 (BioGRID) [PMID 35013556]; PIK3R6 (BioGRID) [PMID 33961781]; PLD2 (BioGRID) [PMID 33961781]; PLEKHA4 (BioGRID) [PMID 31091453]; PLPBP (BioGRID) [PMID 35831314]; PRNP (BioGRID) [PMID 29791485]; S100P (BioGRID) [PMID 35831314]; SLC66A1LP (BioGRID) [PMID 33961781]; STMN2 (BioGRID) [PMID 33961781]; TAB1 (IntAct/BioGRID) [PMID 21900206]; TIPARP (BioGRID) [PMID 35439318]; TRAPPC2L (BioGRID) [PMID 35831314]; TRIM72 (BioGRID) [PMID 33961781]; USB1 (BioGRID) [PMID 33961781]; ZRANB1 (BioGRID) [PMID 35944360].